Organism: Homo sapiens
Source: Enrichr library Orphanet Augmented 2021
Set type: genes associated with a disease
Resource: http://www.orphadata.org/

Genes (101):
ABL1 ACACA ADCY6 AGAP1 AGRN ANKRD52 ARHGAP35 ARHGAP39 ARHGEF17 ATN1 ATP2A2 ATRN B4GALT2 BCAR1 BLTP2 BPNT2 CAMSAP1 CAMSAP2 CANX CAP2 CASKIN2 CDC42BPB CEP170B CKAP5 CLDN12
CLSTN1 CLTC CMTM4 CNOT12 CTNND1 DAB2IP DAG1 DLG5 DST DYNC1H1 ECPAS EIF4G1 ENAH EPB41L1 FAT1 GNA11 GPC1 GPR107 GTF2I GTF2IRD1 HDLBP HERC2 HUWE1 IPO7 KCTD3
KIF1C LAMC1 LARP1 LGR4 LRP11 LRP4 LRP6 MAP4 MAST2 MEGF8 MLEC MTCL2 MTSS2 NCKAP1 NDUFS1 NFE2L1 NLGN2 NOMO1 NUCKS1 OCRL PACSIN3 PCGF2 PFKM PHKA1 PLXNA1
PLXNB1 POLR1A PRRC2B PTPN11 PTPN21 PTPRU RBFOX2 RHBDF1 SEPTIN8 SPIRE1 SPRED2 SUN1 TANC1 TEAD1 TJP1 TNPO2 TRIO UBE3C UBFD1 UNC13B USP22 YWHAG ZFYVE9 ZNF629 ZNF664
ZNRF3

Set: Darier disease ORPHA:218
